Set: BIOCARTA_FXR_PATHWAY
Species: Mus musculus
Database: MSigDB 2026.2.Mm, BioCarta pathways
Description: FXR and LXR Regulation of Cholesterol Metabolism

Members (7):
- Abca1 (ATP-binding cassette, sub-family A member 1)
- Rxra (retinoid X receptor alpha)
- Fabp6 (fatty acid binding protein 6)
- Nr0b2 (nuclear receptor subfamily 0, group B, member 2)
- Nr1h4 (nuclear receptor subfamily 1, group H, member 4)
- Nr1h3 (nuclear receptor subfamily 1, group H, member 3)
- Ldlr (low density lipoprotein receptor)
